Organism: Drosophila melanogaster
Source: FlyEnrichr library GO Biological Process GeneRIF Predicted zscore
Set type: genes predicted for the term from their co-expression with genes already linked to it

Genes (14):
Cdk2 Cenp-C CycE elg1 esc Larp7 mod(mdg4) nopo NSD Sas-4 Sin1 Sse Tao yem

Set: histone H2A ubiquitination (GO:0033522)
